meiotic sister chromatid cohesion involved in meiosis I (GO:0010789)
Mus musculus, miEAA, GO Annotations indirect mature

microRNAs (13):
mmu-miR-3475-3p, mmu-miR-139-5p, mmu-miR-24-3p, mmu-miR-5133, mmu-miR-122-5p, mmu-miR-5114, mmu-miR-3961, mmu-miR-495-3p, mmu-miR-3106-5p, mmu-miR-743b-5p, mmu-miR-3089-5p, mmu-miR-546, mmu-miR-1192
